# si:ch211-45c16.2

Organism: Danio rerio
Source: FishEnrichr library WikiPathways 2018
Set type: genes taking part in a curated pathway

Genes (93):
- atf4a (activating transcription factor 4a)
- bdnf (brain derived neurotrophic factor)
- cacna1bb (calcium voltage-gated channel subunit alpha1 Bb)
- cacna1ha (calcium voltage-gated channel subunit alpha1 Ha)
- cacna1sb (calcium voltage-gated channel subunit alpha1 Sb)
- cacnb1 (calcium voltage-gated channel auxiliary subunit beta 1)
- cacnb4a (calcium voltage-gated channel auxiliary subunit beta 4a)
- cacng1b (calcium voltage-gated channel auxiliary subunit gamma 1b)
- cacng2a (calcium voltage-gated channel auxiliary subunit gamma 2a)
- cacng5b (calcium voltage-gated channel auxiliary subunit gamma 5b)
- casp3b (caspase 3, apoptosis-related cysteine peptidase b)
- cdc25b (cell division cycle 25B)
- cfap74 (cilia and flagella associated protein 74)
- ddit3 (DNA damage inducible transcript 3)
- dusp8b (dual specificity phosphatase 8b)
- fas (Fas cell surface death receptor)
- faslg (Fas ligand (TNF superfamily, member 6))
- fgf10a (fibroblast growth factor 10a)
- fgf11b (fibroblast growth factor 11b)
- fgf12b (fibroblast growth factor 12b)
- fgf13b (fibroblast growth factor 13b)
- fgf14 (fibroblast growth factor 14)
- fgf16 (fibroblast growth factor 16)
- fgf17 (fibroblast growth factor 17)
- fgf19 (fibroblast growth factor 19)
- fgf2 (fibroblast growth factor 2)
- fgf22 (fibroblast growth factor 22)
- fgf23 (fibroblast growth factor 23)
- fgf3 (fibroblast growth factor 3)
- fgf4 (fibroblast growth factor 4)
- fgf5 (fibroblast growth factor 5)
- fgf7 (fibroblast growth factor 7)
- fgfr1b (fibroblast growth factor receptor 1b)
- fgfr2 (fibroblast growth factor receptor 2)
- fgfr3 (fibroblast growth factor receptor 3)
- fgfr4 (fibroblast growth factor receptor 4)
- flna (filamin A, alpha (actin binding protein 280))
- flnbb (filamin B b)
- flnca (filamin C, gamma a (actin binding protein 280))
- fosab (Fos proto-oncogene, AP-1 transcription factor subunit b)
- gadd45aa (growth arrest and DNA damage inducible alpha a)
- ikbkb (inhibitor of nuclear factor kappa B kinase subunit beta)
- ikbkg (inhibitor of nuclear factor kappa B kinase regulatory subunit gamma)
- lamtor3 (late endosomal/lysosomal adaptor, MAPK and MTOR activator 3)
- map2k1 (mitogen-activated protein kinase kinase 1)
- map2k4a (mitogen-activated protein kinase kinase 4a)
- map2k5 (mitogen-activated protein kinase kinase 5)
- map2k6 (mitogen-activated protein kinase kinase 6)
- map2k7 (mitogen-activated protein kinase kinase 7)
- map3k14a (mitogen-activated protein kinase kinase kinase 14a)
- mapk1 (mitogen-activated protein kinase 1)
- mapk3 (mitogen-activated protein kinase 3)
- mapk7 (mitogen-activated protein kinase 7)
- mapk8a (mitogen-activated protein kinase 8a)
- mapk9 (mitogen-activated protein kinase 9)
- mapkapk3 (MAPK activated protein kinase 3)
- mapkapk5 (MAPK activated protein kinase 5)
- max (myc associated factor X)
- mknk2b (MAPK interacting serine/threonine kinase 2b)
- mos (MOS proto-oncogene, serine/threonine kinase)
- myca (MYC proto-oncogene, bHLH transcription factor a)
- nfatc1 (nuclear factor of activated T cells 1)
- nfkb1 (nuclear factor of kappa light polypeptide gene enhancer in B-cells 1)
- nfkb2 (nuclear factor of kappa light polypeptide gene enhancer in B-cells 2 (p49/p100))
- nlk2 (nemo-like kinase, type 2)
- nras (NRAS proto-oncogene, GTPase)
- ntrk2b (neurotrophic tyrosine kinase, receptor, type 2b)
- pak2a (p21 protein (Cdc42/Rac)-activated kinase 2a)
- pdgfab (platelet-derived growth factor alpha polypeptide b)
- pdgfba (platelet derived growth factor subunit Ba)
- pla2g4f.1 (phospholipase A2, group IVF, tandem duplicate 1)
- ppm1bb (protein phosphatase, Mg2+/Mn2+ dependent, 1Bb)
- ppp3cca (protein phosphatase 3, catalytic subunit, gamma isozyme, a)
- ppp3r1a (protein phosphatase 3, regulatory subunit B, alpha a)
- ppp5c (protein phosphatase 5, catalytic subunit)
- prkacab (protein kinase, cAMP-dependent, catalytic, alpha, genome duplicate b)
- prkacba (protein kinase, cAMP-dependent, catalytic, beta a)
- prkcab (protein kinase C, alpha, b)
- prkcdb (protein kinase C, delta b)
- rac3b (Rac family small GTPase 3b)
- rela (RELA proto-oncogene, NF-kB subunit a)
- rps6ka4 (ribosomal protein S6 kinase A4)
- rps6ka5 (ribosomal protein S6 kinase A5)
- sos1 (son of sevenless homolog 1 (Drosophila))
- sos2 (son of sevenless homolog 2 (Drosophila))
- srfa (serum response factor a)
- stk3 (serine/threonine kinase 3 (STE20 homolog, yeast))
- stmn1a (stathmin 1a)
- tab1 (TGF-beta activated kinase 1/MAP3K7 binding protein 1)
- tab2 (TGF-beta activated kinase 1 (MAP3K7) binding protein 2)
- tgfb2 (transforming growth factor, beta 2)
- tgfb3 (transforming growth factor, beta 3)
- traf6 (TNF receptor-associated factor 6)
